# Peroxisome Biogenesis Disorder, Complementation Group K

Organism: Homo sapiens
Source: Rat Genome Database disease ontology annotations
Evidence codes: IAGP association of genotype and phenotype

Genes annotated directly (1):
- PEX14 (peroxisomal biogenesis factor 14): IAGP from ClinVar PMID:15146459; IAGP from ClinVar PMID:17576681; IAGP from ClinVar PMID:25640679; 2 more

Identifier: DOID:9006158
Parent terms: is a peroxisomal biogenesis disorder
